Phenotype: autophagy: delayed
Species: Saccharomyces cerevisiae S288C
Database: Saccharomyces Genome Database phenotype annotations
Description: The delivery and degradation of autophagy markers to the vacuole via the autophagic pathway.

Genes whose perturbation gives this phenotype (13):
- ATG32 (mitophagy protein ATG32): null, classical genetics, nitrogen starvation, class III mutant where GFP-Atg8 vacuolar delivery was slightly delayed at early starvation timepoint PMID:31204567
- ATG15 (triglyceride lipase ATG15): null, classical genetics, nitrogen starvation, class III mutant where GFP-Atg8 vacuolar delivery was slightly delayed at early starvation timepoint PMID:31204567
- BUD27 (prefoldin-like protein): null, classical genetics, SD-N, Slower autophagy induction in response to nitrogen starvation PMID:35627133
- SNX4 (Snx4p): null, classical genetics, nitrogen starvation, class III mutant where GFP-Atg8 vacuolar delivery was slightly delayed at early starvation timepoint PMID:31204567
- ATG34 (Atg34p): null, classical genetics, nitrogen starvation, class III mutant where GFP-Atg8 vacuolar delivery was slightly delayed at early starvation timepoint PMID:31204567
- ATG33 (Atg33p): null, classical genetics, nitrogen starvation, class III mutant where GFP-Atg8 vacuolar delivery was slightly delayed at early starvation timepoint PMID:31204567
- ATG20 (Atg20p): null, classical genetics, nitrogen starvation, class III mutant where GFP-Atg8 vacuolar delivery was slightly delayed at early starvation timepoint PMID:31204567
- ATG22 (Atg22p): null, classical genetics, nitrogen starvation, breakdown of autophagic bodies in the vacuole is kinetically delayed, although autophagy, assayed by PMID:17021250; null, classical genetics, nitrogen starvation, class III mutant where GFP-Atg8 vacuolar delivery was slightly delayed at early starvation timepoint PMID:31204567
- ATG40 (Atg40p): null, classical genetics, nitrogen starvation, class III mutant where GFP-Atg8 vacuolar delivery was slightly delayed at early starvation timepoint PMID:31204567
- ATG26 (sterol 3-beta-glucosyltransferase): null, classical genetics, nitrogen starvation, class III mutant where GFP-Atg8 vacuolar delivery was slightly delayed at early starvation timepoint PMID:31204567
- ATG19 (Atg19p): null, classical genetics, nitrogen starvation, class III mutant where GFP-Atg8 vacuolar delivery was slightly delayed at early starvation timepoint PMID:31204567
- ATG39 (Atg39p): null, classical genetics, nitrogen starvation, class III mutant where GFP-Atg8 vacuolar delivery was slightly delayed at early starvation timepoint PMID:31204567
- ATG36 (Atg36p): null, classical genetics, nitrogen starvation, class III mutant where GFP-Atg8 vacuolar delivery was slightly delayed at early starvation timepoint PMID:31204567
